tRNA splicing ligase complex
Homo sapiens, HGNC gene groups

tRNA maturation involves an intron splicing and an exon ligation step. The product of RTCB is the catalytic subunit of the human tRNA ligation complex. Full enzymatic activity of RTCB depends on guanylation, which is provided by the co-factor ZBTB8OS (archease) working in cooperation with DDX1. References: PMID:25378478, PMID:24608264, PMID:24870230, PMID:21311021, PMID:24870230.

Identifier: HGNC group 1345

Members (7):
TSLIG3B DDX1 TSLIG1 TSLIG2 RTCB TSLIG3A RTRAF
